Organism: Bos taurus
Source: Gene Ontology annotations
Aspect: biological process
Evidence codes: IBA biological aspect of ancestor; IEA electronic annotation; ISS sequence or structural similarity

Genes annotated directly (7):
- POP1 (POP1 homolog, ribonuclease P/MRP subunit): involved in, IEA; IBA
- RPP25L (ribonuclease P/MRP subunit p25 like): involved in, IBA
- POP5 (POP5 homolog, ribonuclease P/MRP subunit): involved in, IEA; ISS; IBA
- POP4 (POP4 homolog, ribonuclease P/MRP subunit): involved in, IEA; ISS
- POP7 (POP7 homolog, ribonuclease P/MRP subunit): involved in, IEA; ISS
- RPP38 (ribonuclease P/MRP subunit p38): involved in, IEA; ISS; IBA
- RPP40 (ribonuclease P/MRP subunit p40): involved in, IEA; ISS; IBA

Genes annotated directly: involved in, IEA (5):
- RPP25 (ribonuclease P and MRP subunit p25)
- RPP30 (ribonuclease P/MRP subunit p30)
- A0ABI0P2G1
- RPP14 (ribonuclease P/MRP subunit p14)
- RPP21 (ribonuclease P/MRP subunit p21)

GO term: tRNA 5'-leader removal
Generation of the mature 5'-end of the tRNA, usually via an endonucleolytic cleavage by RNase P.
Identifier: GO:0001682
Synonyms: tRNA 5' leader removal
Parent terms: is a tRNA 5'-end processing
